# Joubert syndrome

Organism: Danio rerio
Source: Alliance of Genome Resources disease annotations
Evidence codes: IEA electronic annotation; TAS traceable author statement

A ciliopathy that is characterized by congenital malformation of the brainstem and agenesis or hypoplasia of the cerebellar vermis leading to an abnormal respiratory pattern, nystagmus, hypotonia, ataxia, and delay in achieving motor milestones.

Associated genes (17):
- zic1 (zic family member 1 (odd-paired homolog, Drosophila)): implicated via orthology, IEA based on Zic1 (Mmu)
- si:dkey-243i1.1 (si:dkey-243i1.1): implicated via orthology, IEA based on KIAA0753 (Hsa)
- cc2d2a (coiled-coil and C2 domain containing 2A): implicated, TAS (w38) PMID:21816947
- tmem216 (transmembrane protein 216): implicated via orthology, IEA based on TMEM216 (Hsa)
- b9d2 (B9 domain containing 2): implicated via orthology, IEA based on mksr-2 (Cel)
- arl13b (ARF like GTPase 13B): implicated via orthology, IEA based on arl-13 (Cel)
- arl3a (ARF like GTPase 3a): implicated via orthology, IEA based on ARL3 (Hsa)
- ift74 (intraflagellar transport 74): implicated via orthology, IEA based on IFT74 (Hsa)
- tmem218 (transmembrane protein 218): implicated via orthology, IEA based on TMEM218 (Hsa)
- armc9 (armadillo repeat containing 9): implicated, TAS (zh505) PMID:32453716; TAS (zh502) PMID:32453716; TAS (zh504) PMID:32453716; 1 more
- inpp5e (inositol polyphosphate-5-phosphatase E): implicated, TAS (tju62) PMID:27401686 | implicated via orthology, IEA based on INPP5E (Hsa)
- togaram1 (TOG array regulator of axonemal microtubules 1): implicated, TAS (zh509) PMID:32453716; TAS (zh510) PMID:32453716; TAS (zh508) PMID:32453716 | implicated via orthology, IEA based on TOGARAM1 (Hsa)
- arl3b (ARF like GTPase 3b): implicated via orthology, IEA based on ARL3 (Hsa)
- fam149b1 (family with sequence similarity 149 member B1): implicated via orthology, IEA based on FAM149B1 (Hsa)
- tmem237a (transmembrane protein 237a): implicated via orthology, IEA based on TMEM237 (Hsa), jbts-14 (Cel)
- ahi1 (Abelson helper integration site 1): implicated, TAS (lri46) PMID:28118669
- tmem237b (transmembrane protein 237b): implicated via orthology, IEA based on TMEM237 (Hsa)

Further genes annotated to more specific terms (23):
nphp1 cspp1b tctn2 pde6d cep104 cep290 b9d1 tctn1 cplane1 tmem67 cep120 ttc21b mks1 si:ch211-185a18.2 rpgrip1l znf423 sufu ofd1 nphp4 tmem138 pibf1 tmem231 cep41

Identifier: DOID:0050777
Synonyms: JBTS; Joubert syndrome and related disorders
Parent terms: is a ciliopathy; is a cerebellar disease
Child terms with annotated genes: Joubert syndrome with orofaciodigital defect (1); Meckel syndrome 10 (1); Joubert syndrome 31 (1); Joubert syndrome 32 (1); Joubert syndrome 33 (1); Joubert syndrome 1 (1); Joubert syndrome 10 (1); Joubert syndrome 13 (1); Joubert syndrome 14 (2); Joubert syndrome 15 (1); Joubert Syndrome 16 (1); Joubert Syndrome 17 (1); Joubert Syndrome 2 (1); Joubert syndrome 20 (1); Joubert syndrome 21 (1); Joubert syndrome 22 (1); Joubert syndrome 23 (1); Joubert syndrome 24 (1); Joubert syndrome 25 (1); Joubert Syndrome 27 (1); Joubert Syndrome 28 (1); Joubert syndrome 3 (1); Joubert syndrome 4 (3); Joubert syndrome 5 (1); Joubert syndrome 6 (1); Joubert syndrome 7 (1); Joubert syndrome 8 (1); Joubert syndrome 9 (1); nephronophthisis 12 (1); nephronophthisis 14 (1)
